Organism: Mus musculus
Source: NCI-Nature Pathway Interaction Database, Enrichment Map gene sets
Note: members projected from human orthologs

Genes (128):
- Afp (alpha fetoprotein)
- Aifm2 (apoptosis-inducing factor, mitochondrion-associated 2)
- Apaf1 (apoptotic peptidase activating factor 1)
- Apc (APC, WNT signaling pathway regulator)
- Arid3a (AT-rich interaction domain 3A)
- Atf3 (activating transcription factor 3)
- Bak1 (BCL2-antagonist/killer 1)
- Bax (BCL2-associated X protein)
- Bcl2 (B cell leukemia/lymphoma 2)
- Bcl2a1d (B cell leukemia/lymphoma 2 related protein A1d)
- Bcl2l1 (BCL2-like 1)
- Bcl2l14 (BCL2 like 14)
- Bcl2l2 (BCL2-like 2)
- Bcl6 (B cell leukemia/lymphoma 6)
- Bdkrb2 (bradykinin receptor, beta 2)
- Bid (BH3 interacting domain death agonist)
- Bnip3l (BCL2/adenovirus E1B interacting protein 3-like)
- Btg2 (BTG anti-proliferation factor 2)
- Carm1 (coactivator-associated arginine methyltransferase 1)
- Casp1 (caspase 1)
- Casp6 (caspase 6)
- Cav1 (caveolin 1, caveolae protein)
- Ccng1 (cyclin G1)
- Ccnk (cyclin K)
- Cd82 (CD82 antigen)
- Cdkn1a (cyclin dependent kinase inhibitor 1A)
- Cebpz (CCAAT/enhancer binding protein zeta)
- Col18a1 (collagen, type XVIII, alpha 1)
- Cop1 (COP1, E3 ubiquitin ligase)
- Crebbp (CREB binding protein)
- Cse1l (chromosome segregation 1 like)
- Ctsd (cathepsin D)
- Cx3cl1 (C-X3-C motif chemokine ligand 1)
- Ddb2 (damage specific DNA binding protein 2)
- Ddit4 (DNA-damage-inducible transcript 4)
- Ddx5 (DEAD box helicase 5)
- Dgcr8 (DGCR8, microprocessor complex subunit)
- Dkk1 (dickkopf WNT signaling pathway inhibitor 1)
- Drosha (drosha, ribonuclease type III)
- Dusp1 (dual specificity phosphatase 1)
- Dusp5 (dual specificity phosphatase 5)
- E2f1 (E2F transcription factor 1)
- E2f2 (E2F transcription factor 2)
- E2f3 (E2F transcription factor 3)
- Edn2 (endothelin 2)
- Egfr (epidermal growth factor receptor)
- Ep300 (E1A binding protein p300)
- Epha2 (Eph receptor A2)
- Fas (Fas cell surface death receptor)
- Fdxr (ferredoxin reductase)
- Foxa1 (forkhead box A1)
- Gadd45a (growth arrest and DNA-damage-inducible 45 alpha)
- Gdf15 (growth differentiation factor 15)
- Gpx1 (glutathione peroxidase 1)
- Hdac2 (histone deacetylase 2)
- Hgf (hepatocyte growth factor)
- Hic1 (hypermethylated in cancer 1)
- Hspa1a (heat shock protein family A (Hsp70) member 1A)
- Htt (huntingtin)
- Igfbp3 (insulin-like growth factor binding protein 3)
- Irf5 (interferon regulatory factor 5)
- Jmy (junction-mediating and regulatory protein)
- Jun (Jun proto-oncogene, AP-1 transcription factor subunit)
- Kat2a (K(lysine) acetyltransferase 2A)
- Lif (leukemia inhibitory factor)
- Map4k4 (mitogen-activated protein kinase kinase kinase kinase 4)
- Mcl1 (myeloid cell leukemia sequence 1)
- Mdm2 (MDM2 proto-oncogene)
- Met (met proto-oncogene, receptor tyrosine kinase)
- Mlh1 (mutL homolog 1)
- Mmp2 (matrix metallopeptidase 2)
- Msh2 (mutS homolog 2)
- Ndrg1 (N-myc downstream regulated gene 1)
- Nfya (nuclear transcription factor-Y alpha)
- Nfyb (nuclear transcription factor-Y beta)
- Nfyc (nuclear transcription factor-Y gamma)
- Nlrc4 (NLR family, CARD domain containing 4)
- Pcbp4 (poly(rC) binding protein 4)
- Pcna (proliferating cell nuclear antigen)
- Perp (PERP, TP53 apoptosis effector)
- Pidd1 (p53 induced death domain protein 1)
- Plk3 (polo like kinase 3)
- Pml (promyelocytic leukemia)
- Pms2 (PMS1 homolog2, mismatch repair system component)
- Pou4f1 (POU domain, class 4, transcription factor 1)
- Pou4f2 (POU domain, class 4, transcription factor 2)
- Ppm1j (protein phosphatase 1J)
- Ppp1r13b (protein phosphatase 1, regulatory subunit 13B)
- Prdm1 (PR domain containing 1, with ZNF domain)
- Prkab1 (protein kinase, AMP-activated, beta 1 non-catalytic subunit)
- Prmt1 (protein arginine N-methyltransferase 1)
- Pten (phosphatase and tensin homolog)
- Pycard (PYD and CARD domain containing)
- Rb1 (RB transcriptional corepressor 1)
- Rchy1 (ring finger and CHY zinc finger domain containing 1)
- Rgcc (regulator of cell cycle)
- Rnf144b (ring finger protein 144B)
- Rps27l (ribosomal protein S27-like)
- Rrm2b (ribonucleotide reductase M2 B (TP53 inducible))
- Scn3b (sodium channel, voltage-gated, type III, beta)
- Serpinb5 (serine (or cysteine) peptidase inhibitor, clade B, member 5)
- Serpine1 (serine (or cysteine) peptidase inhibitor, clade E, member 1)
- Sesn1 (sestrin 1)
- Sfn (stratifin)
- Sh2d1a (SH2 domain containing 1A)
- Smarca4 (SWI/SNF related, matrix associated, actin dependent regulator of chromatin, subfamily a, member 4)
- Snai2 (snail family zinc finger 2)
- Sp1 (trans-acting transcription factor 1)
- Spp1 (secreted phosphoprotein 1)
- Steap3 (STEAP family member 3)
- Taf9 (TATA-box binding protein associated factor 9)
- Tap1 (transporter 1, ATP-binding cassette, sub-family B (MDR/TAP))
- Tfdp1 (transcription factor Dp 1)
- Tgfa (transforming growth factor alpha)
- Tigar (Trp53 induced glycolysis regulatory phosphatase)
- Tnfrsf10b (tumor necrosis factor receptor superfamily, member 10b)
- Triap1 (TP53 regulated inhibitor of apoptosis 1)
- Trp53 (transformation related protein 53)
- Trp53bp2 (transformation related protein 53 binding protein 2)
- Trp53inp1 (transformation related protein 53 inducible nuclear protein 1)
- Trp63 (transformation related protein 63)
- Trp73 (transformation related protein 73)
- Trrap (transformation/transcription domain-associated protein)
- Tsc2 (TSC complex subunit 2)
- Tyrp1 (tyrosinase-related protein 1)
- Vcan (versican)
- Vdr (vitamin D (1,25-dihydroxyvitamin D3) receptor)
- Zfp385a (zinc finger protein 385A)

Pathway: Direct p53 effectors
